Organism: Homo sapiens
Source: miEAA, NPInter mature

microRNAs (1):
hsa-miR-106a-3p

microRNA set: RP11-486O12.2
